# JUN kinase activity

Organism: Drosophila melanogaster
Source: Gene Ontology annotations
Aspect: molecular function
Evidence codes: IBA biological aspect of ancestor; IDA direct assay; IMP mutant phenotype

Catalysis of the reaction: JUN + ATP = JUN phosphate + ADP. This reaction is the phosphorylation and activation of members of the JUN family, a gene family that encodes nuclear transcription factors.

Genes annotated directly (1):
- bsk (basket): enables, IMP PMID:11439243; IDA PMID:8946915; IDA (has input Jra; part of JNK cascade) PMID:8946915; IDA (has input Jra) PMID:8946916; 1 more

Identifier: GO:0004705
Synonyms: JNK
Parent terms: is a MAP kinase activity
